Organism: Arabidopsis thaliana
Source: Gene Ontology annotations
Aspect: biological process
Evidence codes: IBA biological aspect of ancestor

Genes annotated directly (2):
- RRF: involved in, IBA
- SCO1 (Translation elongation factor EFG/EF2 protein): involved in, IBA

Further genes annotated to more specific terms (13):
AT2G35360 AT2G47090 AT3G47610 AT3G58390 AT3G60300 AT3G62240 AT5G06830 AT5G58410 ATARCA emb1441 PEL1 RACK1B_AT RACK1C_AT

GO term: ribosome disassembly
The disaggregation of a ribosome into its constituent components; includes the dissociation of ribosomal subunits.
Identifier: GO:0032790
Parent terms: is a organelle disassembly
Child terms with annotated genes: rescue of stalled cytosolic ribosome (13)
